Organism: Mus musculus
Source: Mouse Genome Informatics, Mammalian Phenotype annotations of single-gene genotypes

Genes whose perturbation gives this phenotype (9):
- Ror2 (receptor tyrosine kinase-like orphan receptor 2): Ror2<tm1Anec>/Ror2<tm1Anec> PMID:18353862
- L1cam (L1 cell adhesion molecule): L1cam<tm1Sor>/Y PMID:9427628
- Acta1 (actin alpha 1, skeletal muscle): Acta1<tm1Hrd>/Acta1<+> PMID:22067542
- Ltbp3 (latent transforming growth factor beta binding protein 3): Ltbp3<m1Btlr>/Ltbp3<m1Btlr>
- Rad23b (RAD23 homolog B, nucleotide excision repair protein): Rad23b<tm1Gvh>/Rad23b<tm1Gvh> PMID:11809813
- Spns2 (SPNS lysolipid transporter 2, sphingosine-1-phosphate): Spns2<tm1a(KOMP)Wtsi>/Spns2<tm1a(KOMP)Wtsi>
- Nsun2 (NOL1/NOP2/Sun domain family member 2): Nsun2<tm1a(EUCOMM)Wtsi>/Nsun2<+>
- Kcna1 (potassium voltage-gated channel, shaker-related subfamily, member 1): Kcna1<mceph>/Kcna1<mceph> PMID:8995755
- Awat2 (acyl-CoA wax alcohol acyltransferase 2): Awat2<em1Akih>/Awat2<em1Akih> PMID:34113821

Phenotype: excessive tearing
an unusually high amount of fluid in the eye, either oversecreted by the lacrimal glands, or due to imperfect drainage by the tear conducting passages, often resulting in overflow of fluid from the eye onto the cheek
Identifier: MP:0001349
Synonyms: epiphora; excessive lachrymation; excessive lacrimation; watering eye
Parent terms: is a abnormal tear production
